Organism: Rattus norvegicus
Source: Rat Genome Database disease ontology annotations
Evidence codes: ISO sequence orthology

Genes annotated directly (1):
- Ptprc (protein tyrosine phosphatase, receptor type, C): ISO from OMIM; ISO from ClinVar PMID:25741868

Disease: severe combined immunodeficiency 105
A severe combined immunodeficiency that is characterized by onset of recurrent infections in early infancy and that has material basis in homozygous or compound heterozygous mutation in the PTPRC gene on chromosome 1q31.
Identifier: DOID:0061074
Synonyms: IMD105; IMMUNODEFICIENCY 105
Parent terms: is a autosomal recessive disease; is a severe combined immunodeficiency
